# anaphase-promoting complex

Organism: Bos taurus
Source: Gene Ontology annotations
Aspect: cellular component
Evidence codes: IBA biological aspect of ancestor; IEA electronic annotation; ISS sequence or structural similarity

A ubiquitin ligase complex that degrades mitotic cyclins and anaphase inhibitory protein, thereby triggering sister chromatid separation and exit from mitosis. Substrate recognition by APC occurs through degradation signals, the most common of which is termed the Dbox degradation motif, originally discovered in cyclin B.

Genes annotated directly (15):
- ANAPC10 (anaphase promoting complex subunit 10): part of, IEA; IBA; ISS
- CDC16 (cell division cycle 16): part of, IEA
- ANAPC2 (anaphase promoting complex subunit 2): part of, IBA; IEA
- UBE2C (ubiquitin conjugating enzyme E2 C): part of, ISS
- ANAPC7 (anaphase promoting complex subunit 7): part of, IBA; IEA
- ANAPC1 (anaphase promoting complex subunit 1): part of, IEA
- UBE2S (ubiquitin conjugating enzyme E2 S): part of, ISS
- A0A3Q1M862: part of, IEA; IBA
- A0AAA9TGT8: part of, IEA
- ANAPC5 (anaphase promoting complex subunit 5): part of, IEA; IBA
- CDC20 (cell division cycle 20): colocalizes with, IEA | part of, IBA
- MAD2L2 (mitotic arrest deficient 2 like 2): colocalizes with, IEA; ISS
- CDC27 (cell division cycle 27): part of, ISS; IBA
- CDC20B (cell division cycle 20B): part of, IBA
- ANAPC4 (anaphase promoting complex subunit 4): part of, IEA; IBA

Genes annotated directly: part of, IEA; ISS; IBA (6):
- ANAPC11 (anaphase promoting complex subunit 11)
- ANAPC13 (anaphase promoting complex subunit 13)
- ANAPC15 (anaphase promoting complex subunit 15)
- ANAPC16 (anaphase promoting complex subunit 16)
- CDC23 (cell division cycle 23)
- CDC26 (cell division cycle 26)

Identifier: GO:0005680
Synonyms: anaphase promoting complex; cyclosome
Parent terms: is a nuclear ubiquitin ligase complex; is a cullin-RING ubiquitin ligase complex
